Organism: Homo sapiens
Source: Harmonizome dataset GeneRIF Biological Term Annotations
Set type: biological term
Association: gene-biological term associations from literature-supported statements describing functions of genes
Measurement: association by literature curation

Genes (169):
SRGAP1 ZNF331 MTA1 CCND1 FBH1 SATB1 LGR5 JAK2 E2F1 ACE TIMP2 CSH1 LEF1 MRM2 STUB1 ALKBH7 PMP22 MMP2 IL1RAP PLD2 ENAH ADIPOR1 APP NISCH GRN
SP1 GRIN2A ADIPOQ POMC POLQ PADI2 STXBP1 ESR1 HIF3A APEX1 PRNP TNFRSF1A SERPINF1 RAC1 F3 RPE65 SLC28A3 F2 NME1 UCP1 AR HPX KCNMA1 PLAAT1 SFTA2
KPNA2 HSPA4 TRPM4 MITF TGFB1 NEO1 ASIC3 AMH CNTF TRIM5 RAD51 HRAS LCLAT1 SP100 BCOR RYR2 ITSN1 CYP3A4 FSHR BMI1 RHAG MCL1 SLC6A4 BRAF SYK
BECN1 EPM2A IL31 RARA CHPF2 SLC17A5 ANO5 MALT1 ABCG1 TRIM37 PAPOLG HIF1A BMP4 CENPF TRIM16 HBG2 LGALS1 PTGS2 TSC2 ABCB1 SCGB3A1 ALB TAC1 AZU1 BAG1
KIT DUX4L1 TRIM13 IL27 CHI3L2 MAPK1 PARP1 IL18 FKBP5 TRPM8 ADM SLC5A8 APC FANCD2 PARK7 CAV3 BIRC3 FOLR1 HSPA5 ARRB2 KIF23 WNK4 FMNL3 TSC1 ARID1A
ADAR TNF ADRB2 TLR10 IL21 C3 MSH5 TLR4 ADRB3 VCAM1 PRKN BCAS3 SNCA APOE FBN1 NUDT5 C1RL FN3KRP MIR140 ATOX1 MIR219A1 KAT2B IGFBP2 NANOG HK2
F2R CFB CSNK2A1 IL15 LY96 RNF7 TRAF4 SUPT16H MUC4 SCARB1 KYAT3 TLR2 IGFBP5 POU4F1 CCL2 SPINK5 AICDA IL27RA COASY

Gene list: possesses
